Organism: Homo sapiens
Source: Probes & Drugs

Targets (7):
- HTT (huntingtin): biochemical pActivity 5.0
- LMNA (lamin A/C): biochemical pActivity 4.9
- ALDH1A1 (aldehyde dehydrogenase 1 family member A1): biochemical pActivity 4.9
- GAA (alpha glucosidase): biochemical pActivity 4.25
- MAPT (microtubule associated protein tau): biochemical pActivity 4.58
- RORC (RAR related orphan receptor C): biochemical pActivity 5.3
- L3MBTL1 (L3MBTL histone methyl-lysine binding protein 1): biochemical pActivity 5.6

Compound: PD228588
